Organism: Homo sapiens
Source: DisGeNET, all sources
Class: Disease or Syndrome

Score 0.3 or more (4):
- NTRK1 (neurotrophic receptor tyrosine kinase 1)
- NGF (nerve growth factor)
- DNMT1 (DNA methyltransferase 1)
- RETREG1 (reticulophagy regulator 1)

Score below 0.1, mostly text-mined (5):
- NGFR (nerve growth factor receptor)
- NDN (necdin, MAGE family member)
- PKLR (pyruvate kinase L/R)
- RET (ret proto-oncogene)
- TRPV1 (transient receptor potential cation channel subfamily V member 1)

Disease: HSAN Type IV
UMLS: C0020074
